Organism: Drosophila melanogaster
Source: Alliance of Genome Resources curated wild-type expression

Genes expressed here (2):
- Pdf (Pigment-dispersing factor): (adult stage, immunohistochemistry) PMID:18399544
- Mef2 (Myocyte enhancer factor 2): (adult stage, in situ reporter) PMID:20427646

Further genes annotated to more specific terms (40):
Atx2, Bx, CCHa1-R, CG1275, CG13248, CG7785, Clk, crc, cry, ctrip, cwo, cyc, dimm, dsx, Eh, FMRFa, for, Hr51, l(2)Mai179, mael, Nlg4, nmo, NPF, Pdfr, per,
Phm, Pura, Rdl, Rh7, Shaw, slgA, Slob, sNPF, Srrm1, Tdc2, TfAP-2, tim, Ugt36A1, vri, Wdr82

Structure: Pdf neuron
Neuron that expresses Pigment-dispersing factor, Pdf (FBgn0023178).
Identifier: FBbt:00003761
Synonyms: PDF; pigment-dispersing hormone-immunoreactive neuron
Parent terms: is a peptidergic neuron; is a neurosecretory neuron
Child terms with annotated genes: larval Pdf neuron (7); adult Pdf neuron (39); pupal Pdf neuron (5)
